# Noonan syndrome RAF1

Organism: Homo sapiens
Source: Enrichr library Rare Diseases AutoRIF ARCHS4 Predictions
Set type: genes associated with a disease
Resource: https://amp.pharm.mssm.edu/geneshot/

Genes (200):
SMG5, TGOLN2, MSN, SEPTIN9, ANKRD52, PATL1, PPARD, GAK, ACTR2, ARHGEF11, MAPKAPK2, ZSWIM8, NACC1, HDLBP, DCAF15, ABCC1, PPP1R9B, RAPGEF1, NFKB2, PRRC2A, ZDHHC5, ZNF865, RAB35, AKT1, UBP1,
PPP1R12C, CLPTM1, PTPN23, VASP, MYO9B, LRP10, PBX2, TMEM127, RAD23B, GCN1, DIAPH1, FAM168B, DHX38, WDR26, PRPF8, UBQLN1, CPSF7, CLUH, MGAT1, ARHGEF2, GNB2, GANAB, MOGS, TPCN1, INTS1,
OGDH, FOSL2, ARAP1, INPPL1, CDC42BPB, UBE3C, STK40, SDF4, BCL3, ELF4, ATP2A2, ARHGAP31, TLN1, LAMP1, NOTCH2, TRAPPC10, STRN4, SEC61A1, USP19, ANO6, KDM5C, PLEKHM2, FAM120A, XAB2, IGF2R,
TRIM25, ATP13A3, EIF4G1, ARHGAP35, OGFR, WNK1, DNM2, DENND5A, SUPT6H, TNIP1, AGPAT3, TICAM1, ACSL1, PRKACA, RXRA, RNF169, MINK1, HTT, SP1, ISY1-RAB43, HNRNPL, SCAF1, NOP9, PPTC7, KIF13A,
PACSIN2, KDM2A, ATXN7L3, HIRA, SIRPA, MTPN, CENPB, ZNF592, ZDHHC7, MPRIP, HNRNPUL1, APH1A, MYH9, MAFG, WDR1, EHBP1L1, SBF1, STRN, TAOK2, PACS1, USP12, ERF, KLF13, ANXA11, SKI,
PPP6R1, ZC3H7B, SEC16A, FLII, TRIP10, ZC3H12A, NFE2L1, FBRS, ACIN1, SBNO2, ILRUN, RAB5C, DVL3, NCOR2, GNB1, CAPNS1, TFE3, DNAJC5, SZRD1, CHMP4B, BLTP2, B4GALT5, GATAD2A, RNF19B, PHRF1,
WDTC1, CARM1, BAG6, NDST1, FURIN, GRINA, ATXN2L, PPP3R1, ZFP91, CNOT3, PNPLA6, GNAI2, MYO18A, SF1, LASP1, KIF1C, CEBPB, CCAR2, EHD1, UPF1, KHNYN, ADAR, DLST, HUWE1, PPP1R18,
SRRM2, USF2, SLC6A6, GBF1, NUCB1, MAP4, CMTR1, SH3BP5L, UBR4, ANAPC2, U2AF2, TRIP12, CHPF2, MEF2D, ELL, REXO1, PICALM, GPR107, MFN2, ZNF710, TGFB1, WDR82, TMEM63B, HNRNPUL2, PFKFB3
